Organism: Mus musculus
Source: singleCellBase
Tissue: Small intestine

Markers, PMID 30526881 (2):
Gp2, Spib

Cell type: M cells, Small intestine
Papers: Human Intestinal Organoids Maintain Self-Renewal Capacity and Cellular Diversity in Niche-Inspired Culture Condition
